# Myofibril

Organism: Homo sapiens
Source: Enrichr library Jensen COMPARTMENTS
Set type: proteins located in a subcellular compartment
Resource: http://compartments.jensenlab.org/

Genes (205):
AHNAK SYNPO2 ANK1 SYNE2 JPH2 GLRX3 DAG1 CRYAB LMOD3 TNNI3 SLC8A1 ANKRD23 TNNT1 MYL2 MYLK2 OBSCN PLEC SCN5A FBXO22 FXR1 RYR1 KLHL41 SYNM PSMA6 NEBL
CAPN3 FLNB CAPZB TPM1 MYO18B MYH15 DES KRT8 TNNI1 ARF1 NEXN SDC4 PARVB FERMT2 TWF2 CASQ1 ANK2 NEB FLNC NBR1 FHL2 ACTA1 PSEN2 MYOM3 PARVA
SRI PDLIM3 CACNA1S SMPX ANK3 ATP2A1 MYZAP ATP2B4 MYOZ2 KCNE1 MYOZ1 CTNNB1 HOMER1 MYH7 ANKRD2 NOS1AP DMD ACTC1 LMAN1 ABCC9 LMOD1 AHNAK2 RYR3 MYL9 HRC
SVIL TMOD2 NOS1 SYNE1 FKBP1A PPP1R12A ILK FBXO32 PAK1 HSPB1 MYOM2 JPH1 MYL12B TPM2 MYL7 SMTNL1 MYH6 MYH7B BMP10 ACTN4 CALM3 KY CASQ2 CMYA5 TWF1
TPM3 PPP3CA AKAP4 SMN2 TNNC2 KLHL40 TPM4 SMN1 MYL4 STUB1 MYOD1 TRIM54 ARHGEF25 ENO1 CACNA1D MMP2 TRIM32 ADRA1A MYOZ3 MYBPC3 TMOD1 MYH3 CACNA1C TMOD3 MTM1
ALDOA HDAC4 KCNJ8 KCNN2 LRRC10 SPTBN1 KCNA5 FBXL22 CALM1 MYH1 MYBPC1 DNAJB6 PPP3CB TNNC1 PPP2R5A MYPN PDE4B PPP1R12B CAVIN4 SYNPO ACTG1 ACTN1 TNNI2 IGFN1 MYH13
SCN1A KRT19 TMOD4 LMOD2 BAG3 ANKRD1 SLC4A1 FHL3 OBSL1 PDE4DIP MYOT HABP4 JUP MYH8 ITGB1BP2 SYNPO2L PALLD TIMP4 RPL15 KAT2B SCN3B CALD1 SCO2 S100A1 FRG1
FBP2 CFL2 BIN1 MYOM1 MYH4 RYR2 XIRP2 VCL SORBS2 FHOD3 LDB3 ABRA MYH2 CALM2 TRIM63 DST SCO1 CAV3 SYNC TNNT2 MYL3 SCN8A TCAP TTN ACTN2
PGM5 CSRP3 MYL1 TNNT3 FKBP1B
